GO term: nuclear receptor binding
Species: Danio rerio
Database: Gene Ontology annotations
Description: Binding to a nuclear receptor protein. Nuclear receptor proteins are DNA-binding transcription factors which are regulated by binding to a ligand.
Identifier: GO:0016922
Synonyms: ligand-dependent nuclear receptor binding; nuclear hormone receptor binding
Parent terms: is a RNA polymerase II-specific DNA-binding transcription factor binding
Child terms with annotated genes: nuclear estrogen receptor binding (2); nuclear glucocorticoid receptor binding (1); nuclear vitamin D receptor binding (3); nuclear retinoic acid receptor binding (4); nuclear thyroid hormone receptor binding (5); nuclear androgen receptor binding (1)
Aspect: molecular function
Evidence codes: IBA biological aspect of ancestor; IEA electronic annotation

Genes annotated directly (5):
- ncoa1 (nuclear receptor coactivator 1): enables, IEA; IBA
- ncoa2 (nuclear receptor coactivator 2): enables, IEA; IBA
- ncoa3 (nuclear receptor coactivator 3): enables, IEA; IBA
- nsd1a (nuclear receptor binding SET domain protein 1a): enables, IEA
- nsd1b (nuclear receptor binding SET domain protein 1b): enables, IEA

Genes annotated directly: enables, IBA (5):
- ctnnb1 (catenin beta 1)
- jupa (junction plakoglobin a)
- jupb (junction plakoglobin b)
- nr0b2a (nuclear receptor subfamily 0, group B, member 2a)
- smarce1 (SWI/SNF related BAF chromatin remodeling complex subunit E1)

Further genes annotated to more specific terms (10):
med1, nr4a3, lrif1, ncor1, tacc1, prkcbb, cnot1, runx2b, med1l, pagr1
